CDR2L (Homo sapiens): relations recorded in MSigDB transcription factor motif sets

CDR2L has its expression controlled by ATF3; HOXA5; LEF1; PAX4; POU2F1; RORA; SOX5; SOX9.